GO Biological Process Annotations 2023
Organism: Homo sapiens
Source: Harmonizome
curated annotations of genes with biological processes

response to mercury ion: AQP1, AQP2, SLC34A1
  Any process that results in a change in state or activity of a cell or an organism (in terms of movement, secretion, enzyme production, gene expression, etc.) as a result of a mercury ion stimulus. (Gene Ontology, GO_0046689)
negative regulation of DNA methylation: DNMT3L, KMT2A
error-free translesion synthesis: POLD1, POLDIP2, POLH, RCHY1, REV1
follicular B cell differentiation: FCGR2B
  The process in which a B cell in the spleen acquires the specialized features of a follicular B cell. Follicular B cells are major population of mature recirculating B cells in the spleen and are located in the B-cell follicle region. (Gene Ontology, GO_0002316)
regulation of postsynaptic density organization: ABI3, CRIPT, LILRB2, LRFN4, LRRC4B
protein localization to Golgi membrane: ARL5A, ARL5B, ARL5C, RAB6A, RAB6B
siRNA-mediated gene silencing: AGO1, AGO2, AGO3, AGO4
protein-lipid complex organization: APOA4
  Any process in which macromolecules aggregate, disaggregate, or are modified, resulting in the formation, disassembly, or alteration of a protein-lipid complex. (Gene Ontology, GO_0071825)
response to pyrimidine ribonucleotide: P2RY6
hydrogen peroxide biosynthetic process: ACOX1, CYBA, DUOX1, DUOX2, MAOB, SOD1
  The chemical reactions and pathways resulting in the formation of hydrogen peroxide (H2O2), a potentially harmful byproduct of aerobic cellular respiration which can cause damage to DNA. (Gene Ontology, GO_0050665)
NLRP3 inflammasome complex assembly: NLRP3, PYCARD
  The aggregation, arrangement and bonding together of a set of components to form the NLRP3 inflammasome complex, occurring at the level of an individual cell. (Gene Ontology, GO_0044546)
induction of negative chemotaxis: SLIT2
  Any process that initiates the directed movement of a motile cell or organism towards a lower concentration in a concentration gradient of a specific chemical. (Gene Ontology, GO_0050929)
negative regulation of calcium ion binding: PLN, SLN
  Any process that stops, prevents or reduces the frequency, rate or extent of calcium ion binding. (Gene Ontology, GO_1901877)
negative regulation of DNA catabolic process: DFFA, DFFB
  Any process that stops, prevents or reduces the frequency, rate or extent of DNA catabolic process. (Gene Ontology, GO_1903625)
negative regulation of actin filament severing: MYH9
peripheral nervous system myelin maintenance: PRDX6, SOD1
  The process in which the structure and material content of mature peripheral nervous system myelin is kept in a functional state. (Gene Ontology, GO_0032287)
PML body organization: ETS1, HABP4, HIPK2, PML, SERBP1, SUMO1P1
  A process that is carried out at the cellular level which results in the assembly, arrangement of constituent parts, or disassembly of PML bodies, a class of nuclear body; they react against SP100 auto-antibodies (PML = promyelocytic leukemia). (Gene Ontology, GO_0030578)
positive regulation of actin binding: ABL1
monounsaturated fatty acid catabolic process: GLYATL2
nuclear inner membrane organization: TARDBP
  A process that is carried out at the cellular level which results in the assembly, arrangement of constituent parts, or disassembly of the nuclear inner membrane. (Gene Ontology, GO_0071765)
negative regulation of monocyte chemotaxis: CCN3, DUSP1, GREM1, NBL1, SLAMF8, SLIT2
  Any process that decreases the frequency, rate, or extent of monocyte chemotaxis. (Gene Ontology, GO_0090027)
protein localization to nuclear body: WRAP53
PERK-mediated unfolded protein response: ATF4, DDIT3, EIF2AK3, EIF2S1, NFE2L2, QRICH1
negative regulation of nitric-oxide synthase activity: ATP2B4, CAV3, GLA, NOSIP
  Any process that stops or reduces the activity of the enzyme nitric-oxide synthase. (Gene Ontology, GO_0051001)
positive regulation of receptor binding: ANXA2, B2M, BDNF, HFE, MMP9, NELL1
  Any process that activates or increases the frequency, rate or extent of a protein or other molecule binding to a receptor. (Gene Ontology, GO_1900122)
tRNA dihydrouridine synthesis: DUS1L, DUS2, DUS3L, DUS4L
  The process whereby a uridine in a transfer RNA is converted to dihydrouridine. (Gene Ontology, GO_0002943)
hydrogen sulfide metabolic process: CBS, CTH, ETHE1, MPST
  The chemical reactions and pathways involving hydrogen sulfide, H2S. (Gene Ontology, GO_0070813)
protein localization to postsynaptic specialization membrane: DLG1
negative regulation of testosterone biosynthetic process: DKKL1, WNT4
  Any process that stops, prevents, or reduces the frequency, rate or extent of testosterone biosynthetic process. (Gene Ontology, GO_2000225)
positive regulation of long-term synaptic depression: ADCY8, CBLN1, GRID2, KCNB1, LILRB2
